Organism: Homo sapiens
Source: Gene Ontology annotations
Aspect: biological process
Evidence codes: IDA direct assay; IMP mutant phenotype

Genes annotated directly (4):
- ADAMTS12 (ADAM metallopeptidase with thrombospondin type 1 motif 12): involved in, IDA PMID:17895370
- CXCL10 (C-X-C motif chemokine ligand 10): involved in, IDA PMID:16484616
- FGF1 (fibroblast growth factor 1): involved in, IMP PMID:23469107
- FOXP1 (forkhead box P1): involved in, IMP PMID:24023716

Further genes annotated to more specific terms (3):
ITGAX, LCN2, MIR21

GO term: regulation of endothelial tube morphogenesis
Any process that modulates the frequency, rate or extent of endothelial tube morphogenesis.
Identifier: GO:1901509
Parent terms: is a regulation of morphogenesis of an epithelium
Regulates: regulates endothelial tube morphogenesis
Child terms with annotated genes: negative regulation of endothelial tube morphogenesis (1); positive regulation of endothelial tube morphogenesis (2)
